# bis(5'-adenosyl)-pentaphosphatase activity

Organism: Candida albicans SC5314
Source: Gene Ontology annotations
Aspect: molecular function
Evidence codes: IBA biological aspect of ancestor

Catalysis of the reaction: P1-P6-bis(5'-adenosyl) pentaphosphate + H2O = AMP + adenosine 5'-tetraphosphate.

Genes annotated directly (1):
- CAALFM_C502220CA (polyphosphatase): enables, IBA

Identifier: GO:0034432
Synonyms: AP(5)A hydrolase activity; AP-5-A hydrolase activity; AP5A hydrolase activity; Ap5a pyrophosphohydrolase activity; diadenosine 5',5'''-P1,P6-pentaphosphate hydrolase activity
Parent terms: is a pyrophosphatase activity
